Organism: Schizosaccharomyces pombe
Source: PomBase single-locus phenotype annotations

Genes whose perturbation gives this phenotype (1):
- vps4 (AAA family ATPase Vps4): vps4delta (deletion, microscopy) PMID:28242692

Phenotype: karmellae present
A physical cellular phenotype observed in the vegetative growth phase of the life cycle in which excess endoplasmic reticulum (ER) membrane forms stacks adjacent to the nucleus, known as karmellae.
Identifier: FYPO:0006019
Parent terms: is a abnormal nuclear envelope morphology during vegetative growth; is a excess endoplasmic reticulum membrane present
